# intracellular protein transmembrane transport

Organism: Pseudomonas aeruginosa PAO1
Source: Gene Ontology annotations
Aspect: biological process
Evidence codes: IBA biological aspect of ancestor; IEA electronic annotation

The directed movement of proteins in a cell, from one side of a membrane to another by means of some agent such as a transporter or pore.

Genes annotated directly (3):
- secG (preprotein translocase subunit SecG): involved in, IBA
- tatB (sec-independent translocase): involved in, IBA
- tatC (transporter TatC): involved in, IBA

Genes annotated directly: involved in, IEA (5):
- secA (preprotein translocase subunit SecA)
- secD (preprotein translocase subunit SecD)
- secE (preprotein translocase subunit SecE)
- secF (preprotein translocase subunit SecF)
- secY (preprotein translocase subunit SecY)

Identifier: GO:0065002
Synonyms: intracellular membrane translocation of a protein; intracellular protein membrane transport; intracellular protein transport across a membrane
Parent terms: is a intracellular protein transport; is a protein transmembrane transport
Child terms with annotated genes: SRP-dependent cotranslational protein targeting to membrane, translocation (1)
